Netrin domain
Homo sapiens, Enrichr library InterPro Domains 2019

Set type: genes whose proteins contain a domain or belong to a family
Resource: https://www.ebi.ac.uk/interpro/

Genes (23):
- ADAMTSL5 (ADAMTS like 5)
- C3 (complement C3)
- C4A (complement C4A (Chido/Rodgers blood group))
- C4B (complement C4B (Chido/Rodgers blood group))
- C4B_2 (complement component 4B (Chido/Rodgers blood group), copy 2)
- C5 (complement C5)
- FRZB (frizzled related protein)
- NTN1 (netrin 1)
- NTN3 (netrin 3)
- NTN4 (netrin 4)
- NTN5 (netrin 5)
- PCOLCE (procollagen C-endopeptidase enhancer)
- PCOLCE2 (procollagen C-endopeptidase enhancer 2)
- SFRP1 (secreted frizzled related protein 1)
- SFRP2 (secreted frizzled related protein 2)
- SFRP4 (secreted frizzled related protein 4)
- SFRP5 (secreted frizzled related protein 5)
- TIMP1 (TIMP metallopeptidase inhibitor 1)
- TIMP2 (TIMP metallopeptidase inhibitor 2)
- TIMP3 (TIMP metallopeptidase inhibitor 3)
- TIMP4 (TIMP metallopeptidase inhibitor 4)
- WFIKKN1 (WAP, follistatin/kazal, immunoglobulin, kunitz and netrin domain containing 1)
- WFIKKN2 (WAP, follistatin/kazal, immunoglobulin, kunitz and netrin domain containing 2)
